visceral muscle development
Rattus norvegicus, Gene Ontology annotations

The process whose specific outcome is the progression of the visceral muscle over time, from its formation to the mature structure.

Identifier: GO:0007522
Parent terms: is a muscle organ development
Aspect: biological process
Evidence codes: ISO sequence orthology

Genes annotated directly (1):
- Myh6 (myosin heavy chain 6): acts upstream of or within, ISO
